# regulation of peroxisome proliferator activated receptor signaling pathway

Organism: Canis lupus familiaris
Source: Gene Ontology annotations
Aspect: biological process
Evidence codes: IEA electronic annotation

Any process that modulates the frequency, rate or extent of the peroxisome proliferator activated receptor signaling pathway.

Genes annotated directly (1):
- ALOX15 (arachidonate 15-lipoxygenase): involved in, IEA

Further genes annotated to more specific terms (7):
TWIST1 GPS2 PLIN5 ASXL2 STUB1 PAQR3 CITED2

Identifier: GO:0035358
Synonyms: regulation of peroxisome proliferator activated receptor signalling pathway; regulation of peroxisome proliferator-activated receptor signaling pathway; regulation of PPAR signaling pathway
Parent terms: is a regulation of intracellular signal transduction
Regulates: regulates peroxisome proliferator activated receptor signaling pathway
Child terms with annotated genes: negative regulation of peroxisome proliferator activated receptor signaling pathway (4); positive regulation of peroxisome proliferator activated receptor signaling pathway (3)
